GO term: dipeptide transmembrane transporter activity
Species: Candida albicans SC5314
Database: Gene Ontology annotations
Description: Enables the transfer of a dipeptide from one side of a membrane to the other. A dipeptide is a combination of two amino acids linked together by a peptide (-CO-NH-) bond.
Identifier: GO:0071916
Parent terms: is a oligopeptide transmembrane transporter activity
Aspect: molecular function
Evidence codes: IBA biological aspect of ancestor; IMP mutant phenotype

Genes annotated directly (2):
- PTR2 (Ptr2p): enables, IMP PMID:23376942; IBA
- PTR22 (Ptr22p): enables, IMP PMID:23376942; IBA

Genes annotated directly: enables, IBA (4):
DAL8, DAL5, DAL9, DAL52
